Organism: Xenopus tropicalis
Source: Gene Ontology annotations
Aspect: molecular function
Evidence codes: IBA biological aspect of ancestor

Genes annotated directly (1):
- ccr7: enables, IBA

GO term: chemokine (C-C motif) ligand 21 binding
Binding to chemokine (C-C motif) ligand 21.
Identifier: GO:0035758
Synonyms: CCL21 binding
Parent terms: is a C-C chemokine binding
